GO term: radial spoke stalk
Species: Rattus norvegicus
Database: Gene Ontology annotations
Description: Protein complex forming the elongated portion of the radial spoke between the base which binds to the A-tubule of each microtubule outer doublet and the neck which connects to the spoke head within the ciliary or flagellum axoneme.
Identifier: GO:0001536
Parent terms: is a protein-containing complex; part of radial spoke
Aspect: cellular component
Evidence codes: ISO sequence orthology

Genes annotated directly (1):
- Cfap61 (cilia and flagella associated protein 61): part of, ISO
